abnormal renal glomerular filtration rate
Mus musculus, Mouse Genome Informatics, Mammalian Phenotype annotations of single-gene genotypes

anomaly in the rate of the process in which plasma is filtered through the glomerular membrane, which consists of capillary endothelial cells, the basement membrane, and epithelial cells; the glomerular filtrate is the same as plasma except it has no significant amount of protein

Identifier: MP:0002847
Synonyms: abnormal GFR; abnormal kidney glomerular filtration rate
Parent terms: is a abnormal renal glomerular filtration
Child terms with annotated genes: increased renal glomerular filtration rate (8); decreased renal glomerular filtration rate (15)

Genes whose perturbation gives this phenotype (3):
- Fxyd4 (FXYD domain-containing ion transport regulator 4): Fxyd4<tm1Grt>/Fxyd4<tm1Grt> PMID:12167609
- Kcnmb1 (potassium large conductance calcium-activated channel, subfamily M, beta member 1): Kcnmb1<tm1Rwa>/Kcnmb1<tm1Rwa> PMID:12620927
- Myo1e (myosin IE): Myo1e<tm1.1Flv>/Myo1e<tm1.1Flv> PMID:19005011

Further genes annotated to more specific terms (22):
Abcg2, Adcy3, Clcnkb, Col4a3, Crim1, Cybb, Ermp1, Gata5, Hnf1a, Ins2, Kcnj1, Lgmn, Mas1, Parp1, Ptgs1, Ptgs2, Ptpro, Ren1, Sgk1, Slc4a5, Umod, Vegfa
